Organism: Aspergillus nidulans FGSC A4
Source: Gene Ontology annotations
Aspect: biological process
Evidence codes: IEA electronic annotation; IMP mutant phenotype

Genes annotated directly (3):
- ANIA_03065 (calmodulin-dependent protein kinase cmkB): involved in, IEA
- crzA (protein crzA): involved in, IEA | acts upstream of or within, IMP PMID:18471095; IMP PMID:19002465
- ANIA_10701 (CDP-diacylglycerol-serine O-phosphatidyltransferase): involved in, IEA

GO term: cellular response to calcium ion
Any process that results in a change in state or activity of a cell (in terms of movement, secretion, enzyme production, gene expression, etc.) as a result of a calcium ion stimulus.
Identifier: GO:0071277
Synonyms: cellular response to Ca2+ ion
Parent terms: is a response to calcium ion; is a cellular response to metal ion
